MCMBP (Homo sapiens): relations recorded in curated interaction databases

MCMBP interacts with ADRM1 (BioGRID) [PMID 35831314]; APBA1 (BioGRID) [PMID 33961781]; ASL (IntAct/BioGRID) [PMID 26871637, 32296183]; ATP6V1A (BioGRID) [PMID 26344197]; ATP6V1D (BioGRID) [PMID 26344197]; ATXN3 (BioGRID) [PMID 30455355]; BRD4 (BioGRID) [PMID 32416067]; C1QTNF2 (IntAct/BioGRID) [PMID 26186194, 28514442, 33961781]; CAPN12 (BioGRID) [PMID 33961781]; CAPZA1 (BioGRID) [PMID 35831314]; CAPZB (BioGRID) [PMID 35831314]; CCNF (BioGRID) [PMID 36114006]; CCT8 (BioGRID) [PMID 35831314]; CDC25A (BioGRID) [PMID 28675297]; CDC7 (IntAct) [PMID 22540012, 24299456]; CDK16 (IntAct/BioGRID) [PMID 28514442, 33961781]; CFTR (IntAct) [PMID 36012204]; CLEC16A (BioGRID) [PMID 36538041]; COMMD2 (BioGRID) [PMID 26344197]; COMMD4 (BioGRID) [PMID 26344197]; CUL3 (IntAct/BioGRID) [PMID 21145461, 35563538]; DBF4 (BioGRID) [PMID 22540012]; DCAF12 (IntAct/BioGRID) [PMID 28514442, 33961781]; DDIT3 (IntAct/BioGRID/HPRD) [PMID 16189514, 32296183]; DDX60 (BioGRID) [PMID 33961781].
MCMBP interacts with DEFA1 (IntAct/BioGRID) [PMID 28514442, 33961781]; DEFA1B (IntAct/BioGRID) [PMID 28514442, 33961781]; DEFA5 (IntAct/BioGRID) [PMID 28514442, 33961781]; DHX15 (BioGRID) [PMID 35831314]; DHX30 (IntAct/BioGRID) [PMID 28514442, 33961781]; DNAAF8 (IntAct/BioGRID) [PMID 28514442]; DNAJB11 (BioGRID) [PMID 35831314]; DNAJB5 (BioGRID) [PMID 33957083]; DNAJB6 (BioGRID) [PMID 33961781]; DNAJC7 (BioGRID) [PMID 33957083]; DUSP5 (BioGRID) [PMID 33961781]; DYNC1H1 (BioGRID) [PMID 35831314]; EFTUD2 (BioGRID) [PMID 28515276]; EGLN3 (BioGRID) [PMID 26972000]; EIF4B (BioGRID) [PMID 35831314]; ELOB (BioGRID) [PMID 35831314]; ELOC (BioGRID) [PMID 35831314]; EP300 (BioGRID) [PMID 33742100]; EPM2A (BioGRID) [PMID 28675297]; FBXO32 (BioGRID) [PMID 33462405]; FKBP5 (IntAct/BioGRID) [PMID 25036637, 32296183, 33961781, 35271311]; G3BP1 (IntAct) [PMID 34901782]; GEMIN5 (BioGRID) [PMID 35831314]; GINS2 (IntAct) [PMID 22540012, 24299456]; GINS4 (IntAct) [PMID 22540012, 24299456].
MCMBP interacts with GSPT1 (BioGRID) [PMID 35831314]; GTF2I (BioGRID) [PMID 35831314]; HEXIM1 (BioGRID) [PMID 29845934]; HSPA8 (BioGRID) [PMID 32687490]; IMPDH2 (BioGRID) [PMID 35831314]; ING5 (BioGRID) [PMID 33961781]; IPO5 (BioGRID) [PMID 35831314]; KDM6B (BioGRID) [PMID 30224337]; KEAP1 (IntAct/BioGRID) [PMID 19615732, 25036637, 27621311, 32296183]; KIF5B (BioGRID) [PMID 35831314]; KLC1 (BioGRID) [PMID 35831314]; LARP1 (BioGRID) [PMID 35831314]; LARS1 (BioGRID) [PMID 26344197]; LRRK2 (IntAct/BioGRID) [PMID 31046837]; MAGIX (BioGRID) [PMID 26186194]; MCM10 (IntAct/BioGRID) [PMID 26186194, 28514442, 33961781]; MCM2 (IntAct/BioGRID) [PMID 22540012, 24299456, 25036637, 25963833, 33961781, 35831314]; MCM3 (IntAct/BioGRID) [PMID 17296731, 22540012, 24190967, 24299456, 25036637, 26344197 and 5 more]; MCM4 (IntAct/BioGRID) [PMID 17296731, 22540012, 24299456, 25036637, 35831314]; MCM5 (IntAct/BioGRID) [PMID 17296731, 22540012, 24299456, 25036637, 26344197, 33961781 and 1 more]; MCM6 (IntAct/BioGRID) [PMID 17296731, 22540012, 24190967, 24299456, 25036637, 26344197 and 2 more]; MCM7 (IntAct/BioGRID) [PMID 17296731, 22540012, 24299456, 25036637, 25416956, 26344197 and 3 more]; MCM8 (IntAct/BioGRID) [PMID 22540012, 24299456, 25036637]; MCM9 (IntAct/BioGRID) [PMID 25036637]; MOV10 (BioGRID) [PMID 22658674].
MCMBP interacts with MRPL42 (BioGRID) [PMID 33961781]; MYC (BioGRID) [PMID 36424410]; MYSM1 (BioGRID) [PMID 32466590]; NAPA (BioGRID) [PMID 35831314]; NPAS1 (BioGRID) [PMID 33961781]; NPEPL1 (BioGRID) [PMID 26344197]; NTRK1 (BioGRID) [PMID 25921289]; NUMA1 (BioGRID) [PMID 35831314]; NXF1 (BioGRID) [PMID 22658674]; ORC3 (IntAct) [PMID 24299456]; OTUB1 (BioGRID) [PMID 35831314]; PARN (BioGRID) [PMID 35831314]; PFKP (BioGRID) [PMID 26344197]; PHLPP1 (IntAct/BioGRID) [PMID 27880917]; PIH1D1 (BioGRID) [PMID 28515276]; PLCG1 (BioGRID) [PMID 26344197]; PLD2 (BioGRID) [PMID 35007762]; PLEKHA4 (BioGRID) [PMID 31091453]; PPP1CB (BioGRID) [PMID 35831314]; PRKAR1A (BioGRID) [PMID 35831314]; PRKN (BioGRID) [PMID 35256949, 35509820]; PRMT3 (BioGRID) [PMID 35831314]; PRTFDC1 (IntAct/BioGRID) [PMID 25416956, 26871637, 32296183]; PSMD13 (BioGRID) [PMID 35831314]; PSMD7 (BioGRID) [PMID 35831314].
MCMBP interacts with PTP4A2 (BioGRID) [PMID 28675297]; PTPN1 (BioGRID) [PMID 35831314]; RABGGTB (IntAct/BioGRID) [PMID 26186194, 28514442, 33961781]; RAD50 (BioGRID) [PMID 35831314]; RECQL4 (BioGRID) [PMID 29229926]; RHOBTB2 (BioGRID) [PMID 31871319]; RHPN1 (IntAct/BioGRID) [PMID 28514442, 33961781]; RNF123 (BioGRID) [PMID 29676528]; RNF40 (BioGRID) [PMID 35831314]; RPA1 (BioGRID) [PMID 20679368]; RPA2 (BioGRID) [PMID 20679368]; RPRD1A (BioGRID) [PMID 22863883]; RPS20 (BioGRID) [PMID 35831314]; RWDD2A (IntAct/BioGRID) [PMID 32296183]; SEC23IP (BioGRID) [PMID 35831314]; SKA3 (BioGRID) [PMID 33106477]; SMC3 (IntAct) [PMID 22540012, 24299456]; SNW1 (IntAct/BioGRID) [PMID 32296183]; SPANXN4 (BioGRID) [PMID 33961781]; SRSF9 (BioGRID) [PMID 35831314]; STAT5B (BioGRID) [PMID 26344197]; STAU1 (BioGRID) [PMID 30948266]; SUV39H1 (IntAct/BioGRID) [PMID 28514442, 33961781]; TAFA3 (IntAct/BioGRID) [PMID 28514442, 33961781]; TCEAL1 (BioGRID) [PMID 26186194, 33961781].
MCMBP interacts with TEAD3 (IntAct/BioGRID) [PMID 24366813]; TECPR1 (IntAct/BioGRID) [PMID 20562859]; TIPARP (BioGRID) [PMID 35439318]; TIPRL (BioGRID) [PMID 26344197]; TLR9 (BioGRID) [PMID 30277474]; TMEM184A (IntAct/BioGRID) [PMID 28514442]; TPT1 (BioGRID) [PMID 28846114]; TRAIP (BioGRID) [PMID 27462463]; TRIM16 (BioGRID) [PMID 35831314]; TRIM28 (BioGRID) [PMID 35831314]; TRIM67 (BioGRID) [PMID 36215168]; TRIOBP (BioGRID) [PMID 33961781]; TRIP4 (BioGRID) [PMID 27684187]; TSN (BioGRID) [PMID 35831314]; TSNAX (BioGRID) [PMID 35831314]; UNK (BioGRID) [PMID 25737280]; USP48 (BioGRID) [PMID 35831314]; USP7 (IntAct/BioGRID) [PMID 19615732, 24190967]; VCP (BioGRID) [PMID 36300783]; WDR55 (IntAct/BioGRID) [PMID 28514442, 33961781]; WFDC11 (BioGRID) [PMID 33961781]; XPOT (BioGRID) [PMID 22863883]; YAP1 (IntAct/BioGRID) [PMID 24366813]; YWHAG (IntAct/BioGRID) [PMID 36931259]; YWHAH (IntAct/BioGRID) [PMID 36931259].
MCMBP interacts with ZNF474 (IntAct/BioGRID) [PMID 32296183]; ZRANB1 (BioGRID) [PMID 33853758, 35944360].